KLF10 (KLF transcription factor 10)
Homo sapiens, ChEA3 tissue library, endocrine glands

Content: genes co-expressed with the factor in samples of this tissue

Co-expressed genes (300):
ARRDC4, PTGS2, DYRK3, GPR3, ZNF887P, SUCLA2P2, MAGEA1, SLC19A2, MAGEA12, RAB8B, RCOR1, TET1P1, RP11-272L13.4, TIPARP, RP4-814D15.1, RP11-1070B7.2, FERMT2, ZNF441, ZNF627, SOCS4, GNG12, ZBTB10, RAD17P2, KRT18P54, CXADR,
RP11-673E1.3, AC073091.2, NCR3LG1, RP11-30H9.1, MCM7, YWHAG, MYH13, MAGEA2B, RP11-959I15.1, RBL1, AKIRIN1, HBP1, CDKN2AIP, MAGEC2, ARL5B, ZNF433, NUP153, RALGAPA1P1, RP3-407E4.4, CFHR3, RBM24, RP11-235P11.1, SHOX2, SLC39A14, ZNF367,
NUP58, ZBTB11, LAMP2, ELL, USP36, RP11-39C10.1, EPHA5, CTBP2P8, VCX3A, MAGEA9B, OCLM, MTPN, GPNMB, CLDND1, MTND4P32, DTL, SERPINB2, SDCBP, AMD1, RPL21P121, MAGEA2, PI4K2A, MAGEA3, CD70, H4C14,
RP11-225N10.3, H2AC15, ZSWIM4, RP11-259G18.2, B3GNT5, YES1, SRPK2, GCNT1P2, HACD2, ZNF625-ZNF20, ARF1P3, SGPP1, TRMT61A, KPNA4, RP11-272L13.2, RP11-406H23.5, MTND5P26, PDHA1P1, EZH2, ATAD2, HMGB1P14, CDK2, ODC1, ZNF473, ARRDC3,
RRN3, FAM111B, H2AC16, ZNF700, DSCR4, OR2L1P, AC002075.3, MDFIC, AHR, KRASP1, KCTD7, THAP12P3, HES4, TLCD3A, OTOGL, ZNF35, CSAG1, MMP16, PNRC2, HDGFL1, CELF1, ZNF146, EGFL6, ZNF184, C4orf46,
MRPS18BP2, RPL23AP30, DDX20, NFIL3, RP11-575G13.2, KLHL26, H4C4, CLCF1, HNRNPA1P29, PVR, ULBP3, TUFT1, H2BP1, RP11-403B2.10, RP11-335E8.1, NXT2, HIF1A, PPP1R15A, RPS6KA3, DUTP2, NUFIP2, RP11-18B3.2, IFRD1, PNP, MTATP6P19,
RBM48P1, OR52E6, E2F1, ZNF398, CTD-2561J22.2, VEZF1, ARL13B, ZBTB34, RP11-560A7.1, GEM, CHD1, RP11-330M2.4, TWSG1, ZNF680P1, KLHL25, VDAC1P12, CRYZP1, ETF1, AC004980.10, RP11-74D7.1, NEU1, PPP1R12A, PRL, MKLN1, CKS1BP3,
ATP6V1B2, ZNF410, M6PR, PAICSP1, MARCKS, RHOQP1, FANCB, ZNF787, SLC6A8, GAS2L3, LBP, RLF, PTGER2, HRK, NF1P4, NAMPTP1, SEPTIN7P6, ZNF324, RRAGD, DBF4P1, PAGE2, UFM1, FBXO33, EREG, SMURF1,
HIGD2B, HASPIN, ZBTB21, GLULP6, RPRD1B, CTD-2540L5.9, ZC3H12A, KRTAP19-1, ISL2, CEND1, RP11-59E19.3, ZBTB9, NPAT, RPL7AP65, ZNF878, LCORL, OR52E5, VMA21, BAZ1B, ZNF155, SLC35A2, COX6A1P2, PWWP2A, ARHGAP5, FEM1C,
CYCS, PLAGL2, RPL29P29, OBP2A, ZNF282, ELL2, CCNE2, ZNF136, YTHDF2, ERF, CXCL2, CDC25A, VCX3B, TRPC4, RAB9BP1, H2AC11, PLEKHF2, CTD-2006C1.10, RP11-753G20.2, FRAT2, PPP1R3C, RP11-447G11.1, VGF, RFPL4AP3, PSMD8,
RBM15, CTD-2269E23.2, H2AC18, LIN54, H2AC7, RASAL2, ZNF844, ILRUN, RP11-340I6.6, ZFYVE1, TMEM38B, PDE12, ZSCAN20, H3C3, EFL1P2, RBM27, CDC42, TAF9, MTCYBP32, HPRT1P1, CAVIN1, RP11-1070B7.3, SLC25A25, RP11-606P2.1, HOXA11,
BATF3, SYNJ1, ADM, FUBP1, MAD2L2, NFYA, YBX1, NCS1, XRCC3, GNAT3, MCL1, TXNDC16, B3GNT2, PCSK1, KCNG3, HAPLN1, TFRC, ARL8B, MFAP3, MEX3C, CTD-2008O4.1, AP1S2, RP11-601H16.1, AC005776.1, AC009541.1
